alpha-glucosidase activity
Aspergillus nidulans FGSC A4, Gene Ontology annotations

Catalysis of the hydrolysis of terminal, non-reducing alpha-linked alpha-D-glucose residue with release of alpha-D-glucose.

Identifier: GO:0090599
Parent terms: is a glucosidase activity
Child terms with annotated genes: amylo-alpha-1,6-glucosidase activity (1); glucan 1,4-alpha-glucosidase activity (5); alpha-1,4-glucosidase activity (8); Glc3Man9GlcNAc2 oligosaccharide glucosidase activity (2); sucrose alpha-glucosidase activity (1); glucan endo-1,3-alpha-glucosidase activity (5)
Aspect: molecular function
Evidence codes: IBA biological aspect of ancestor; IEA electronic annotation

Genes annotated directly (2):
- ANIA_10935 (glycoside hydrolase family 31 protein): enables, IBA
- ANIA_11054 (glucan 1,3-alpha-glucosidase ROT2): enables, IBA

Genes annotated directly: enables, IEA (4):
ANIA_04843, ANIA_06286, ANIA_10420, cwh41

Further genes annotated to more specific terms (13):
- agdC (protein agdE)
- ANIA_01604 (protein agnE)
- ANIA_02017 (protein agdA)
- ANIA_03504 (putative alpha-glucosidase)
- ANIA_03790 (protein agnB)
- ANIA_05012 (uncharacterized protein)
- ANIA_07349 (protein mutA)
- ANIA_07402 (protein glaB)
- ANIA_08953 (protein agdB)
- ANIA_09042 (protein agnC)
- ANIA_10060 (putative glycogen debranching enzyme Gdb1)
- ANIA_11064 (glycoside hydrolase family 71 protein)
- ANIA_11143 (uncharacterized protein)
